Excitatory neuron, Superior frontal gyrus
Homo sapiens, CellMarker 2.0

Cell Ontology: CL:0008030
Papers: Molecular characterization of selectively vulnerable neurons in Alzheimer's disease. Nature neuroscience 2021 (PMID 33432193)
Tissue: Superior frontal gyrus
Condition: normal

Marker genes (1):
- SLC17A7 (solute carrier family 17 member 7): experiment (PMID 33432193)
